hypoxanthine dehydrogenase activity
Homo sapiens, Gene Ontology annotations

Catalysis of the reaction: hypoxanthine + NAD+ + H2O = xanthine + NADH + H+.

Identifier: GO:0070674
Parent terms: is a oxidoreductase activity, acting on CH or CH2 groups, NAD or NADP as acceptor
Aspect: molecular function
Evidence codes: IDA direct assay; IEA electronic annotation

Genes annotated directly (1):
- XDH (xanthine dehydrogenase): enables, IDA PMID:1619276; IEA
